# protein K6-linked deubiquitination

Organism: Rattus norvegicus
Source: Gene Ontology annotations
Aspect: biological process
Evidence codes: IEA electronic annotation; ISO sequence orthology; ISS sequence or structural similarity

A protein deubiquitination process in which a K6-linked ubiquitin chain, i.e. a polymer of ubiquitin formed by linkages between lysine residues at position 6 of the ubiquitin monomers, is removed from a protein.

Genes annotated directly (3):
- Otud3 (OTU deubiquitinase 3): acts upstream of or within, ISO | involved in, ISO
- Usp13 (ubiquitin specific peptidase 13): acts upstream of or within, ISO
- Usp30 (ubiquitin specific peptidase 30): involved in, ISS; IEA; ISO

Identifier: GO:0044313
Parent terms: is a protein deubiquitination
